Organism: Homo sapiens
Source: Enrichr library PFOCR Pathways 2023
Set type: genes read from a pathway figure of a published paper
Resource: https://pfocr.wikipathways.org/

Genes (12):
CBL, EGFR, GRB2, IGF1R, JAK2, MET, NCK1, PIK3R2, PLCG1, PTK2, SHC1, SRC

Set: PMC5061729 F1
Study: PMC5061729
